Organism: Homo sapiens
Source: Enrichr library Rummagene transcription factors
Set type: gene sets mined from supplementary tables of open-access papers
Resource: https://rummagene.com/

Genes (34):
H1-3, CXCR4, H2BC13, FOXO1, FBXW7, EP300, DTX1, EZH2, HNRNPDL, DNMT3A, H2AC4, DDX10, QTMAN, GNA13, H1-5, DDX46, FXYD6P3, ETV6, ERCC5, FAS, EBF1, FOXO3, DDX3X, FXYD6, DUSP2,
FNDC3A, HNRNPD, ETS1, DDX5, H2AC8, H1-4, CYLD, GRB2, H1-2

Gene set: PMC10107664-PIN-73-58-s001.docx-3-CUX1 CUX1
Study: PMC10107664
